U4 snRNP
Canis lupus familiaris, Gene Ontology annotations

A ribonucleoprotein complex that contains small nuclear RNA U4, a heptameric ring of Sm proteins, as well as several proteins that are unique to the U4 snRNP, most of which remain associated with the U4 snRNA both while the U4 snRNP is free or assembled into the U4/U6 snRNP or into a series of spliceosomal complexes.

Identifier: GO:0005687
Synonyms: snRNP U4
Parent terms: is a spliceosomal snRNP complex
Aspect: cellular component
Evidence codes: IBA biological aspect of ancestor; IEA electronic annotation

Genes annotated directly (1):
- A0A8I3NPH2: part of, IBA

Genes annotated directly: part of, IBA; IEA (10):
A0A8I3N8H4, A0A8I3S472, A0A8I3Q5I9, A0A8I3NQJ9, PRPF31, SNRPB, A0A8I3P279, LOC111098242, A0A8I3MN89, SNRPE

Genes annotated directly: part of, IEA (69):
Canis lupus familiaris (dog) U4 spliceosomal RNA (ENSCAFG00030010470.1, ENSCAFG00040020387.1, ENSCAFG00845015596.1), Canis lupus familiaris (dog) U4 spliceosomal RNA (ENSCAFG00030010736.1, ENSCAFG00845020531.1), Canis lupus familiaris (dog) U4 spliceosomal RNA (ENSCAFG00030015098.1, ENSCAFG00030015110.1, ENSCAFG00040009057.1, ENSCAFG00845006766.1), Canis lupus familiaris (dog) U4 spliceosomal RNA (ENSCAFG00030015545.1, ENSCAFG00845021102.1), Canis lupus familiaris (dog) U4 spliceosomal RNA (ENSCAFG00030017028.1, ENSCAFG00845001016.1), Canis lupus familiaris (dog) U4 spliceosomal RNA (ENSCAFG00030023841.1, ENSCAFG00845020220.1), Canis lupus familiaris (dog) U4 spliceosomal RNA (ENSCAFG00030024910.1, ENSCAFG00040002305.1, ENSCAFG00845028032.1), Canis lupus familiaris (dog) U4 spliceosomal RNA (ENSCAFG00040006428.1, ENSCAFG00845001091.1), Canis lupus familiaris (dog) U4 spliceosomal RNA (ENSCAFG00040007190.1, ENSCAFG00845010912.1), Canis lupus familiaris (dog) U4 spliceosomal RNA (ENSCAFG00040024160.1, ENSCAFG00845020794.1), Canis lupus familiaris (dog) U4 spliceosomal RNA (ENSCAFG00040024354.1, ENSCAFG00845030732.1), Canis lupus familiaris (dog) U4 spliceosomal RNA (ENSCAFG00845010241.1), Canis lupus familiaris (dog) U4 spliceosomal RNA (ENSCAFG00845013338.1), Canis lupus familiaris (dog) U4 spliceosomal RNA (ENSCAFG00845018348.1), Canis lupus familiaris (dog) U4 spliceosomal RNA (ENSCAFG00845028186.1), LOC100684393, LOC119864049, LOC119864807, LOC119865261, LOC119865469, LOC119865472, LOC119865476, LOC119865492, LOC119866009, LOC119866469,
LOC119866471, LOC119866782, LOC119866784, LOC119866952, LOC119866954, LOC119866955, LOC119867240, LOC119867241, LOC119867666, LOC119867675, LOC119867677, LOC119867754, LOC119868680, LOC119868684, LOC119868695, LOC119868696, LOC119868697, LOC119868701, LOC119869445, LOC119869449, LOC119869450, LOC119869640, LOC119869641, LOC119869642, LOC119869947,
LOC119869948, LOC119870588, LOC119870591, LOC119871384, LOC119871727, LOC119871734, LOC119871735, LOC119872083, LOC119872439, LOC119872759, LOC119872764, LOC119873150, LOC119873522, LOC119873529, LOC119873535, LOC119873806, LOC119874103, LOC119874365, SNRPG

Complexes and other annotated entities (26):
- familiaris (dog) lncRNA (ENSCAFG00000052304.1, ENSCAFG00845017390.1): part of, IEA
- familiaris (dog) lncRNA (ENSCAFG00000051070.1): part of, IEA
- familiaris (dog) U4 spliceosomal RNA (ENSCAFG00040017106.1): part of, IEA
- familiaris (dog) U4 spliceosomal RNA (ENSCAFG00030002608.1): part of, IEA
- familiaris (dog) U4 spliceosomal RNA (ENSCAFG00030025447.1): part of, IEA
- familiaris (dog) U4 spliceosomal RNA (ENSCAFG00030007373.1): part of, IEA
- familiaris (dog) U4 spliceosomal RNA (ENSCAFG00030024870.1): part of, IEA
- familiaris (dog) lncRNA (ENSCAFG00000057430.1, ENSCAFG00845008787.1): part of, IEA
- familiaris (dog) U4 spliceosomal RNA (ENSCAFG00040012167.1): part of, IEA
- familiaris (dog) lncRNA (ENSCAFG00845019871.1): part of, IEA
- familiaris (dog) U4 spliceosomal RNA (ENSCAFG00030024447.1, ENSCAFG00040017635.1): part of, IEA
- familiaris (dog) U4 spliceosomal RNA (ENSCAFG00030016225.1): part of, IEA
- familiaris (dog) U4 spliceosomal RNA (ENSCAFG00040003596.1): part of, IEA
- familiaris (dog) U4 spliceosomal RNA (ENSCAFG00040001539.1): part of, IEA
- familiaris (dog) U4 spliceosomal RNA (ENSCAFG00030008306.1): part of, IEA
- familiaris (dog) U4 spliceosomal RNA (ENSCAFG00030015613.1): part of, IEA
- familiaris (dog) U4 spliceosomal RNA (ENSCAFG00030013838.1): part of, IEA
- familiaris (dog) U4 spliceosomal RNA (ENSCAFG00030022531.1): part of, IEA
- familiaris (dog) U4 spliceosomal RNA (ENSCAFG00030015238.1): part of, IEA
- familiaris (dog) U4 spliceosomal RNA (ENSCAFG00030024819.1): part of, IEA
- familiaris (dog) U4 spliceosomal RNA (ENSCAFG00030021093.1): part of, IEA
- familiaris (dog) U4 spliceosomal RNA (ENSCAFG00040013158.1): part of, IEA
- familiaris (dog) U4 spliceosomal RNA (ENSCAFG00040016593.1): part of, IEA
- familiaris (dog) U4 spliceosomal RNA (ENSCAFG00030004823.1): part of, IEA
- familiaris (dog) U4 spliceosomal RNA (ENSCAFG00030012829.1): part of, IEA
- familiaris (dog) U4 spliceosomal RNA (ENSCAFG00040006409.1): part of, IEA
